microRNA set: MORN2
Species: Homo sapiens
Database: miEAA, miRTarBase mature

microRNAs (1):
hsa-miR-197-3p
